# Chorioamnionitis

Organism: Homo sapiens
Source: Enrichr library Jensen DISEASES
Set type: genes associated with a disease
Resource: http://diseases.jensenlab.org/

Genes (13):
OXT CPVL TLR2 TNF TLR4 PNLIP JCHAIN SERPINH1 CXCL8 IL1B TRIM67 MMP8 CRP
